GO0005623 cell
Homo sapiens, miEAA, miRWalk GO mature

microRNAs (6):
- hsa-miR-181a-5p
- hsa-miR-21-5p
- hsa-miR-221-3p
- hsa-miR-26b-5p
- hsa-miR-335-5p
- hsa-miR-340-5p
